Organism: Homo sapiens
Source: Enrichr library Virus-Host PPI P-HIPSTer 2020
Set type: human proteins that interact, or are predicted to interact, with a virus or viral protein
Resource: http://phipster.org/

Genes (96):
DAAM1, UBC, TP53, TERF2, NCK1, YWHAE, GRB2, UBD, TRIM28, TUBA1B, ITGA4, FMNL1, EZR, STAT3, VARS1, SCAND3, EVL, KIR3DS1, SIRT1, RBM8A, PFAS, KRABD2, ESR1, ERVK-25, SYVN1,
YLPM1, LILRB1, HSP90AA1, TRIB3, ATM, ERVK-8, ARHGEF4, MEX3C, FYN, VCAM1, ACTN1, EGFR, YWHAH, ELAVL1, PSMD1, PDE4D, TUBB4B, PKM, STAT1, RAD23B, TUBA4A, CD8A, TUBA1A, LILRB2, ERVK-7,
U2AF2, ARRB2, YWHAG, SUMO1, TARS1, GSK3B, EP300, NPM1, ERVK-10, SF3B1, APP, FASLG, WASF1, DIAPH1, YWHAB, SRPK2, SFN, SRC, MSN, VCP, ERVK-18, FN1, HLA-DMA, DHX9, CTNNB1,
ENO1, CSNK2A1, ARHGEF11, TUBA1C, STMN4, HERVK_113, TERF1, B2M, YWHAZ, HSPA5, ERVK-6, TNNI2, ERVK-19, BAG3, CDK2, SQSTM1, BRCA1, YWHAQ, RPL6, SUMO2, PSIP1

Gene list: Human T-lymphotropic virus 4 polymerase (gene: pol)
